Organism: Candida tropicalis MYA-3404
Source: Gene Ontology annotations
Aspect: biological process
Evidence codes: IEA electronic annotation

Genes annotated directly: acts upstream of or within, IEA (9):
- PMS1
- MSH3
- CTRG_00856 (MutS family protein)
- MLH3
- MLH1
- MSH6
- CTRG_00493 (MutS family protein)
- CTRG_00376
- MSH2

GO term: mismatch repair
A system for the correction of errors in which an incorrect base, which cannot form hydrogen bonds with the corresponding base in the parent strand, is incorporated into the daughter strand. The mismatch repair system promotes genomic fidelity by repairing base-base mismatches, insertion-deletion loops and heterologies generated during DNA replication and recombination.
Identifier: GO:0006298
Synonyms: MMR
Parent terms: is a DNA repair
